Gene list: GOCC_TRNA_SPLICING_LIGASE_COMPLEX
Species: Homo sapiens
Database: MSigDB 2026.2.Hs, GO cellular component
Description: tRNA-splicing ligase complex
Exact source: GO:0072669

Members (8):
- DDX1 (DEAD-box helicase 1)
- RTCB (RNA 2',3'-cyclic phosphate and 5'-OH ligase)
- RTRAF (RNA transcription, translation and transport factor)
- TSLIG1 (tRNA splicing ligase complex subunit 1)
- TSLIG2 (tRNA splicing ligase complex subunit 2)
- TSLIG3A (tRNA splicing ligase complex subunit 3A)
- TSLIG3B (tRNA splicing ligase complex subunit 3B)
- TSLIG3C (tRNA splicing ligase complex subunit 3C)
